GAD Gene-Disease Associations
Organism: Homo sapiens
Source: Harmonizome
Gene-disease associations curated from genetic association studies

birth weight; fetal growth retardation: CYP1A1, CYP2D6, GSTM1, GSTP1, GSTT1
  disease cluster belonging to disease group metabolic (Genetic Association Database)
alpha 1-antitrypsin deficiency; wegener granulomatosis: SERPINA2, SERPINA3, SERPINA5, SERPINA6
  disease cluster belonging to disease group unknown (Genetic Association Database)
hemochromatosis; insulin resistance: HFE
  disease cluster belonging to disease group hematological (Genetic Association Database)
congenital intrinsic factor deficiency.: CBLIF
  A vitamin B12 deficiency that is characterized by megaloblastic anemia due to the absence of gastric intrinsic factor which results in abnormal vitamin B12 absorption. (Human Disease Ontology, DOID_0050734)
fatty liver; iron overload: HFE
  disease cluster belonging to disease group unknown (Genetic Association Database)
aortic stenosis: CCR5, CCN2, FBN1, IL10, MMP3
  An aortic valve disease that has_physical_basis_in incomplete opening of the aortic valve. (Human Disease Ontology, DOID_1712)
carcinoma, papillary; carcinoma, papillary, follicular; goiter, nodular; thyroid neoplasms: P2RX7
  disease cluster belonging to disease group cancer (Genetic Association Database)
community-acquired infections; pneumonia; septic shock; shock, septic: TNF
  disease cluster belonging to disease group unknown (Genetic Association Database)
atrophy; helicobacter infections; stomach neoplasms: PTPN1
  disease cluster belonging to disease group cancer (Genetic Association Database)
polycystic ovarian syndrome; polycystic ovary syndrome; thrombophilia: F2, F5, MTHFR
  disease cluster belonging to disease group reproduction (Genetic Association Database)
liver cirrhosis, alcoholic; pancreatitis, alcoholic; pancreatitis, chronic: ADH1C
  disease cluster belonging to disease group unknown (Genetic Association Database)
abruptio placentae; congenital abnormalities; fetal growth retardation; intrauterine growth retardation; placenta abruptio; pregnancy complications: MTHFR
  disease cluster belonging to disease group reproduction (Genetic Association Database)
leukemia, myelogenous, chronic, bcr-abl positive; stomatitis: MTHFR
  disease cluster belonging to disease group cancer (Genetic Association Database)
hiv infections; pregnancy complications, infectious; viremia; [x]human immunodeficiency virus disease: CCL5, CCR5, CXCL12
  disease cluster belonging to disease group infection (Genetic Association Database)
activated protein c resistance; recurrence; thromboembolism; thrombophilia; venous thrombosis: F2, F5
  disease cluster belonging to disease group cardiovascular (Genetic Association Database)
triglycerides; diabetes, type 2: FABP2
  disease cluster belonging to disease group metabolic (Genetic Association Database)
neoplasm metastasis; neuroblastoma: MDM2
  disease cluster belonging to disease group unknown (Genetic Association Database)
hepatitis b; hepatitis, chronic; liver cirrhosis: GSTM1, GSTP1, GSTT1
  disease cluster belonging to disease group infection (Genetic Association Database)
carcinoma, hepatocellular; liver carcinoma; liver neoplasms: BTG4, CYP2E1, TNF, TP53
  disease cluster belonging to disease group cancer (Genetic Association Database)
decreased risk of insulin resistance: RETN
  disease cluster belonging to disease group other (Genetic Association Database)
gastrointestinal hemorrhage; hemorrhoids; iron overload: HFE
  disease cluster belonging to disease group unknown (Genetic Association Database)
pregnancy complications, hematologic; purpura, thrombotic thrombocytopenic: ADAMTS13
  disease cluster belonging to disease group reproduction (Genetic Association Database)
heart failure; insulin resistance: ADRB2
  disease cluster belonging to disease group cardiovascular (Genetic Association Database)
erythroblastosis, fetal: FCGR2A
bipolar disorder; mania, antidepressant-induced: SLC6A4
  disease cluster belonging to disease group psych (Genetic Association Database)
diabetes mellitus; hypertension: ACE, AGT, AGTR1, CAPN10
  disease cluster belonging to disease group metabolic (Genetic Association Database)
diabetes, type 2; hyperlipidemia; obesity: PPARA
  disease cluster belonging to disease group other (Genetic Association Database)
hepatitis c; hepatitis c, chronic: IL10, TNF
  disease cluster belonging to disease group infection (Genetic Association Database)
plasma glucose levels: APOB
  disease cluster belonging to disease group metabolic (Genetic Association Database)
erythrocyte histamine n-methyltransferase activity: HNMT
  disease cluster belonging to disease group hematological (Genetic Association Database)
